regulation of proteasome assembly
Gallus gallus, Gene Ontology annotations

Any process that modulates the rate, frequency, or extent of the aggregation, arrangement and bonding together of a mature, active proteasome complex.

Identifier: GO:0090364
Parent terms: is a regulation of protein-containing complex assembly
Regulates: regulates proteasome assembly
Aspect: biological process
Evidence codes: IBA biological aspect of ancestor; IEA electronic annotation

Genes annotated directly (1):
- UBLCP1 (ubiquitin like domain containing CTD phosphatase 1): involved in, IEA; IBA
